Familial isolated pituitary adenoma ORPHA:314777
Homo sapiens, Enrichr library Orphanet Augmented 2021

Set type: genes associated with a disease
Resource: http://www.orphadata.org/

Genes (102):
ABTB1, AIP, ANKRD13D, APOBR, ARAP1, ARHGAP4, ARHGAP45, ARHGAP9, ARHGEF1, ARID5A, ARRB2, C11orf21, C19orf38, C1orf162, CCDC88B, CCM2, CD247, CD300A, CD300C, CD37, CD52, CD7, CDH23, CEACAM21, CFP,
CNPY3, CORO1A, CORO7, CSK, CYBC1, CYTH1, CYTH4, DOK2, DPEP2, FERMT3, FGD3, FGR, FMNL1, FUT7, GMIP, GPSM3, GRK2, GZMM, HCST, HEXD, HK3, ICAM3, IGFLR1, IL10RA, INPP5K,
ITGB2, KCNAB2, LIMD2, LINGO3, LRCH4, LSP1, MIIP, MOB2, MTMR14, MYO1F, MYO1G, NCF1, NCF1B, NCF1C, NCF4, NCR3, NKG7, PARVG, PCIF1, PIK3R5, PILRA, PLCB2, PPM1M, PSMB10, PSTPIP1,
PTPRCAP, RASAL3, RASGRP2, RGS14, RHOG, RNASET2, RNF166, S1PR4, SAP25, SASH3, SELPLG, SH2D3C, SIGLEC7, SIPA1, SMAP2, SPSB3, SUN2, TBC1D10C, TBX21, TIPE2, TSPAN32, TYROBP, USP20, VPS28, WAS,
ZAP70, ZBTB48
